Organism: Homo sapiens
Source: Harmonizome dataset TargetScan Predicted Conserved microRNA Targets
Set type: microRNA
Association: target gene-microRNA associations predicted using conserved miRNA seed sequences
Measurement: association by computational motif search

Genes (238):
UBAP2L, IFT20, CAMK2G, SHOC2, CCDC62, USP31, MANBA, EXD1, KDM5B, TMEM107, PI4KB, BTG4, GABBR1, ITIH3, BDH2, ZNF608, SMIM10, CR2, PEX19, CLK3, FAM13A, PSMC3IP, MORC4, IL4R, FBXL2,
FGA, VGLL2, USP27X, ATP8A1, C11orf16, FAM53C, CSNK1D, PHOSPHO1, GMEB1, LHX6, SLC22A17, CABP7, HIF3A, HOXA7, NPAS4, AARS2, WWC1, MYO5A, CSNK2A1, ZNF629, VSIG10, PHF8, PXMP4, GDNF, ZNF134,
ZNF304, CAPN1, UNC5D, FBXO45, CDC42SE1, DESI1, TRIM47, ARHGEF39, ZNF576, LIPH, TP53I11, THSD7A, CTNND2, KIAA1143, LRRC4, SSC4D, OPCML, APLNR, PRKAB2, MTMR6, CLDN2, MBOAT2, CNGB3, IFFO2, HMGA1,
ADAMTS4, AP3M1, ADAM12, DHH, SYNGR3, TPM3, CPEB2, RBM14, MAPK14, DCLK2, PITPNM2, ATP6V1A, RPP14, UBXN7, PYGO2, UNC119, SYT11, SYNJ1, CALM1, FZD7, CADM1, DUSP5, FNDC5, VEZF1, PLAG1,
ARCN1, CPEB3, CHRNB2, PPP1R18, CLYBL, MAPK1, SLC26A9, MEIS1, DENND6A, KAT7, SYAP1, ZSCAN20, NCOA3, ZNF652, DDX5, KLF12, FAF2, RECQL5, CCL22, CLIC4, WNT4, ACADSB, SMIM12, TGFBR1, NRXN2,
TBC1D22B, LINC03122, NFRKB, FYRD1, KAZN, CALN1, KCNK3, PARP16, CASD1, SSR1, SELENON, PMEPA1, NWD1, VXN, FBXO10, TRAF3, SRGAP1, ACACA, COX11, TMOD1, PAX6, PPARGC1B, PORCN, RALGPS1, ZSCAN30,
RTL10, GADD45G, MARCHF4, ZYG11B, RASSF5, HK2, DIP2B, FSTL5, COL4A4, SLC13A3, DLG2, SLITRK1, SYS1, ZNF436, FOXP1, ZNF609, CORO2B, IPO7, KCNH8, RMND5A, NR4A2, IER5L, CADM4, LMOD1, MTDH,
KCTD11, CYB5D1, ACE, TMEM236, RNF169, NACC2, PABIR2, OPALIN, GRIN1, RIMKLA, RAB11A, GGA1, HS3ST4, SLC6A15, DRP2, ENAH, CDON, PIK3C2B, VPS53, FLI1, GALNT17, NKD1, ITPKB, MMP19, NCBP3,
KCNC4, SHROOM4, NEDD4L, TTBK1, PKLR, BDH1, CBX5, CACNA1B, SULF1, CCDC6, MAP3K13, NACC1, KCTD12, PLCB3, SH3PXD2A, ANTXR2, HS6ST3, APOOL, PLEKHM3, XIAP, WDR37, GPR85, KCNA1, STRN, HNRNPA3,
DLG3, ZNF148, MTHFR, ZKSCAN2, KPNA6, ADCY1, EXOC5, SEMA6A, NTN1, IGF2BP1, MCTS1, RAB6B, CUX1

Gene list: hsa-miR-4297
Link: http://www.targetscan.org/cgi-bin/targetscan/vert_70/targetscan.cgi?mirg=hsa-miR-4297
